Gene list: cellular sodium ion homeostasis (GO:0006883)
Species: Caenorhabditis elegans
Database: WormEnrichr library GO Biological Process AutoRIF Predicted zscore
Set type: genes predicted for the term from their co-expression with genes already linked to it

Genes (200):
unc-104, nhr-158, cha-1, trk-1, kin-29, H11E01.3, F32B5.7, W02C12.2, nep-11, flp-5, twk-43, T13H5.1, B0222.1, npr-2, cal-4, ida-1, C26D10.6, F21D12.3, dop-5, tbc-16, W05F2.7, glr-1, pde-4, acr-12, lgc-36,
nrx-1, C15C7.4, nlp-21, tbc-7, nlp-50, znf-474, unc-25, arcp-1, kin-2, nmr-2, acr-2, cpna-5, kcc-2, mec-12, flp-9, F28E10.1, Y102A11A.9, lgc-26, gar-2, unc-58, T27A10.2, osm-10, snet-1, F10E7.9, irk-1,
nhr-1, tbc-18, R02D5.6, sto-2, sol-1, cmk-1, pdfr-1, tag-180, npr-16, shk-1, unc-13, acy-1, glr-5, ilcr-1, oig-5, tsp-7, tmem-132, F43C9.2, tyra-3, sphr-1, K05F1.6, lge-1, lron-6, pghm-1, abts-3,
C13G3.1, lite-1, cah-2, R13H7.2, frpr-9, mec-17, unc-79, exp-2, F21C10.3, rhgf-1, scd-2, F20D6.8, lev-10, klp-13, glb-24, Y73F8A.5, twk-17, mfsd-6, F02C12.2, F09G8.5, ser-2, plc-1, gbb-2, Y9C2UA.1, tom-1,
F54G2.1, dgk-5, apt-9, F57C7.4, lron-5, C12D5.4, unc-41, lim-9, dlk-1, nssp-58, cle-1, dop-2, srd-27, flp-19, lim-4, T06G6.3, mec-1, unc-43, nssp-24, mtd-1, unc-46, nep-21, tig-2, unc-9, daf-7,
pitp-1, ilys-4, del-1, gpr-158, pgal-1, ZC443.4, clip-1, unc-18, clh-2, kvs-2, qui-1, srsy-2, npr-18, mec-3, ZK54.3, unc-2, xbx-9, gcy-32, npr-28, nlp-14, Y106G6G.2, lgc-4, DH11.5, ins-3, madd-4,
gcy-18, mec-9, snt-4, frpr-2, unc-36, C34B4.3, nlp-99, K09E4.4, npr-29, cka-2, C02B8.3, cutl-15, tax-6, dop-3, rbf-1, T28D6.5, slo-2, saeg-1, kin-1, kcnl-3, mec-7, wdr-54, lgc-39, cab-1, unc-10,
gsa-1, unc-14, deg-3, mec-18, F26E4.3, K02F2.5, ins-30, lgc-56, aex-3, lgc-38, sbt-1, ift-139, nlp-17, unc-80, pdf-1, ZC581.9, kcnl-1, F44G4.7, lgc-58, klp-4, T12A7.2, kvs-1, ceh-18, C06E7.2, F23D12.3
